Organism: Homo sapiens
Source: miEAA, miRTarBase mature

microRNAs (2):
- hsa-miR-124-3p
- hsa-miR-331-3p

microRNA set: NLRX1
